Organism: Homo sapiens
Source: Enrichr library lncHUB lncRNA Co-Expression
Set type: genes whose expression correlates most with the named gene across public RNA-seq samples
Resource: https://amp.pharm.mssm.edu/lnchub/

Genes (100):
- ARL13A (ARF like GTPase 13A)
- ZNF207 (zinc finger protein 207)
- OCLM
- LRRC37A2 (leucine rich repeat containing 37 member A2)
- RBM25 (RNA binding motif protein 25)
- SPDYE8 (speedy/RINGO cell cycle regulator family member E8)
- PIKFYVE (phosphoinositide kinase, FYVE-type zinc finger containing)
- INO80D (INO80 complex subunit D)
- KANSL1 (KAT8 regulatory NSL complex subunit 1)
- ZNF26 (zinc finger protein 26)
- RSKR (ribosomal protein S6 kinase related)
- ANKAR (ankyrin and armadillo repeat containing)
- ZNF808 (zinc finger protein 808)
- SREK1 (splicing regulatory glutamic acid and lysine rich protein 1)
- NUTM2G (NUT family member 2G)
- HNRNPH1 (heterogeneous nuclear ribonucleoprotein H1)
- BAZ2B (bromodomain adjacent to zinc finger domain 2B)
- ATAD2B (ATPase family AAA domain containing 2B)
- MIS18BP1 (MIS18 binding protein 1)
- NPIPB9 (nuclear pore complex interacting protein family member B9)
- TAS2R43 (taste 2 receptor member 43)
- ANKRD61 (ankyrin repeat domain 61)
- ZNF518A (zinc finger protein 518A)
- ZMYM6 (zinc finger MYM-type containing 6)
- CARD8 (caspase recruitment domain family member 8)
- FAM186B (family with sequence similarity 186 member B)
- CENPC (centromere protein C)
- NPIPB6 (nuclear pore complex interacting protein family member B6)
- BTBD18 (BTB domain containing 18)
- CARF (calcium responsive transcription factor)
- ZNF169 (zinc finger protein 169)
- MDM4 (MDM4 regulator of p53)
- SPN (sialophorin)
- ARL17B (ARF like GTPase 17B)
- ZNF141 (zinc finger protein 141)
- SPDYE6 (speedy/RINGO cell cycle regulator family member E6)
- SPDYE5 (speedy/RINGO cell cycle regulator family member E5)
- TAS2R13 (taste 2 receptor member 13)
- NKTR (natural killer cell triggering receptor)
- ATXN3 (ataxin 3)
- NPIPB8 (nuclear pore complex interacting protein family member B8)
- ALG13 (ALG13 UDP-N-acetylglucosaminyltransferase subunit)
- SHPRH (SNF2 histone linker PHD RING helicase)
- VPS13C (vacuolar protein sorting 13 homolog C)
- PAN3 (poly(A) specific ribonuclease subunit PAN3)
- EBLN2 (endogenous Bornavirus like nucleoprotein 2)
- ARL17A (ARF like GTPase 17A)
- SPDYE1 (speedy/RINGO cell cycle regulator family member E1)
- CCDC200 (coiled-coil domain containing 200)
- LCOR (ligand dependent nuclear receptor corepressor)
- ARID1B (AT-rich interaction domain 1B)
- TAS2R20 (taste 2 receptor member 20)
- ABHD18 (abhydrolase domain containing 18)
- SPDYE2 (speedy/RINGO cell cycle regulator family member E2)
- S100Z (S100 calcium binding protein Z)
- RBM41 (RNA binding motif protein 41)
- LRRC37A (leucine rich repeat containing 37A)
- TEX52 (testis expressed 52)
- GAB3 (GRB2 associated binding protein 3)
- PNISR (PNN interacting serine and arginine rich protein)
- CNTRL (centriolin)
- DDX17 (DEAD-box helicase 17)
- ZNF852 (zinc finger protein 852)
- ITGA4 (integrin subunit alpha 4)
- ANKRD36 (ankyrin repeat domain 36)
- RC3H1 (ring finger and CCCH-type domains 1)
- TYW5 (tRNA-yW synthesizing protein 5)
- C6orf163 (chromosome 6 open reading frame 163)
- BDP1 (BDP1 general transcription factor IIIB subunit)
- TNRC6B (trinucleotide repeat containing adaptor 6B)
- ATRX (ATRX chromatin remodeler)
- AGO4 (argonaute RISC component 4)
- SPDYE21 (speedy/RINGO cell cycle regulator family member E21)
- GCNT7 (glucosaminyl (N-acetyl) transferase family member 7)
- MYSM1 (Myb like, SWIRM and MPN domains 1)
- SPDYE2B (speedy/RINGO cell cycle regulator family member E2B)
- KMT2A (lysine methyltransferase 2A)
- TSSK4 (testis specific serine kinase 4)
- ZNF326 (zinc finger protein 326)
- RBM26 (RNA binding motif protein 26)
- SMG1 (SMG1 nonsense mediated mRNA decay associated PI3K related kinase)
- PROX2 (prospero homeobox 2)
- GAPT (GRB2 binding adaptor protein, transmembrane)
- SPDYE16 (speedy/RINGO cell cycle regulator family member E16)
- ATAD5 (ATPase family AAA domain containing 5)
- NPIPB5 (nuclear pore complex interacting protein family member B5)
- SPDYE9 (speedy/RINGO cell cycle regulator family member E9)
- POU5F2 (POU domain class 5, transcription factor 2)
- TAS2R46 (taste 2 receptor member 46)
- N4BP2L2 (NEDD4 binding protein 2 like 2)
- HELZ (helicase with zinc finger)
- ATP8B4 (ATPase phospholipid transporting 8B4 (putative))
- ANKRD36B (ankyrin repeat domain 36B)
- MPHOSPH9 (M-phase phosphoprotein 9)
- PHIP (PHIP subunit of CUL4-Ring ligase complex)
- AGO3 (argonaute RISC catalytic component 3)
- ZNF292 (zinc finger protein 292)
- PPIP5K2 (diphosphoinositol pentakisphosphate kinase 2)
- OGT (O-linked N-acetylglucosamine (GlcNAc) transferase)
- ZNF81 (zinc finger protein 81)

Set: ALG13-AS1
